GO term: spindle assembly
Species: Arabidopsis thaliana
Database: Gene Ontology annotations
Description: The aggregation, arrangement and bonding together of a set of components to form the spindle, the array of microtubules and associated molecules that serves to move duplicated chromosomes apart.
Identifier: GO:0051225
Synonyms: bipolar spindle biosynthesis; bipolar spindle formation; spindle biosynthesis; spindle formation
Parent terms: is a spindle organization; is a membraneless organelle assembly; part of chromosome segregation
Child terms with annotated genes: anastral spindle assembly (1); meiotic spindle assembly (2); mitotic spindle assembly (13)
Aspect: biological process
Evidence codes: IBA biological aspect of ancestor; IEA electronic annotation; IMP mutant phenotype

Genes annotated directly (6):
- TPX2: acts upstream of or within, IMP PMID:18941054
- AT2G21980 (HAUS augmin-like complex subunit): involved in, IEA
- AUG5 (HAUS augmin-like complex subunit): involved in, IEA
- AT3G44050 (P-loop containing nucleoside triphosphate hydrolases superfamily protein): acts upstream of or within, IMP PMID:33751090 | involved in, IBA
- AUG6 (HAUS augmin-like complex subunit): involved in, IEA
- ATK5 (kinesin 5): acts upstream of or within, IMP PMID:17220198 | involved in, IBA

Genes annotated directly: involved in, IBA (25):
- AT5G27550 (P-loop containing nucleoside triphosphate hydrolases superfamily protein)
- AT1G20570 (Spc97 / Spc98 family of spindle pole body (SBP) component)
- QWRF3 (QWRF motif protein (DUF566))
- AT5G17410 (Spc97 / Spc98 family of spindle pole body (SBP) component)
- EDE1 (ENDOSPERM DEFECTIVE protein (DUF566))
- EB1B (end binding protein 1B)
- ATK2 (kinesin 2)
- EB1C (end binding protein 1C)
- AT3G43610 (Spc97 / Spc98 family of spindle pole body (SBP) component)
- QWRF8 (QWRF motif protein (DUF566))
- AT5G27950 (P-loop containing nucleoside triphosphate hydrolases superfamily protein)
- QWRF6 (QWRF motif protein (DUF566))
- EB1a (microtubule end binding protein EB1A)
- QWRF7 (QWRF motif protein (DUF566))
- SCO3 (SNOWY COTYLEDON protein (DUF566))
- ATK1 (kinesin 1)
- GCP4 (GAMMA-TUBULIN COMPLEX PROTEIN 4)
- ATK3 (kinesin 3)
- QWRF9 (QWRF motif protein (DUF566))
- AT2G20616 (QWRF motif protein (DUF566))
- SPC98 (spindle pole body component 98)
- AUG7 (nuclear matrix protein)
- QWRF4 (QWRF motif protein (DUF566))
- QWRF2 (QWRF motif protein (DUF566))
- AT1G55550 (P-loop containing nucleoside triphosphate hydrolases superfamily protein)

Genes annotated directly: involved in, IEA; IBA (4):
AUG1, AUG2, AUG3, AUG4

Further genes annotated to more specific terms (13):
- AT2G28620 (P-loop containing nucleoside triphosphate hydrolases superfamily protein)
- AT2G36200 (P-loop containing nucleoside triphosphate hydrolases superfamily protein)
- AT2G37420 (ATP binding microtubule motor family protein)
- AT3G01015 (TPX2 (targeting protein for Xklp2) protein family)
- AT3G45850 (P-loop containing nucleoside triphosphate hydrolases superfamily protein)
- AT3G56900 (Transducin/WD40 repeat-like superfamily protein)
- AT5G07170 (Cell cycle regulated microtubule associated protein)
- AT5G15510 (TPX2 (targeting protein for Xklp2) protein family)
- AT5G37478 (TPX2 (targeting protein for Xklp2) protein family)
- AT5G44270 (TPX2 (targeting protein for Xklp2) protein family)
- GIP1
- GIP2 (mitotic-spindle organizing 1B-like protein (DUF3743))
- SMG7 (Telomerase activating protein Est1)
